Disease: hyperkalemic periodic paralysis
Species: Xenopus tropicalis
Database: Alliance of Genome Resources disease annotations
Description: An autosomal dominant familial disorder which presents in infancy or childhood and is characterized by episodes of weakness associated with hyperkalemia. During attacks, muscles of the lower extremities are initially affected, followed by the lower trunk and arms. Episodes last from 15-60 minutes and typically occur after a period of rest following exercise. A defect in skeletal muscle sodium channels has been identified as the cause of this condition. Normokalemic periodic paralysis is a closely related disorder marked by a lack of alterations in potassium levels during attacks of weakness. (Adams et al., Principles of Neurology, 6th ed, p1481)
Identifier: DOID:14451
Synonyms: adynamia episodica hereditaria; Adynamia Episodica Hereditaria with or without Myotonia; Familial Hyperkalemic Periodic Paralysis; Gamstorp Disease; Gamstorp Episodic Adynamy; HYPERKALEMIC PERIODIC PARALYSIS TYPE 1
Parent terms: is a familial periodic paralysis
Evidence codes: IEA electronic annotation

Associated genes (1):
- scn4a (sodium channel, voltage gated, type IV alpha subunit): implicated via orthology, IEA based on SCN4A (Hsa), Scn4a (Mmu)
